LBX2 (ladybird homeobox 2)
Homo sapiens, ChEA3, GTEx co-expression library

Content: the 300 genes whose expression follows the factor's most closely across GTEx samples

Co-expressed genes (300):
GLYCTK, NR1I3, C3P1, ABCC6P1, AGXT, ABCG5, PROC, AFM, HGFAC, SLC27A5, EHHADH, SLC22A25, LPAL2, APOC2, CLDN14, APOC4, UPB1, CYP2C9, FUOM, RDH16, GCGR, UROC1, F12, FMO3, LINC02499,
XYLB, CYP2D7, MAT1A, SLC22A7, F7, APOC3, TMPRSS6, ABCC6, LBX2-AS1, CYP4A22, KLKB1, PAH, SLC22A1, SLC2A2, DBH-AS1, GBP7, TTC36, ADH6, A1CF, HISLA, ACSM2A, SMLR1, EXOC3L4, LINC02362, ADH4,
PLGLA, CYP2C8, ABCG8, NAGS, SLC38A4, GCKR, FTCD, APOM, PIPOX, ACSM2B, SLC28A1, FAM99B, ACSM5, DMGDH, ANGPTL3, CYP2D6, AKR1D1, PROZ, SERPIND1, HNF4A-AS1, APOA2, ACOT12, NAT2, ARID3C, KNG1,
HAAO, SLC25A47, GYS2, SERPINF2, ACOX2, LINC01558, CYP4F2, F11, ASGR1, BAAT, SLCO1B3, ADH1A, SLC22A9, HAO1, CYP2A6, ITIH1, CYP4A11, FETUB, LINC01831, TFR2, PON1, SLC10A1, CYP8B1, DPYS, A1BG,
NPC1L1, APOC1P1, HMGCL, LIPC, CYP2E1, LINC02428, AHSG, ANG, F13B, APOA5, ALDH8A1, PKLR, HPD, UGT2B10, LINC02484, TMEM82, SLC38A3, KDM8, MBL2, CFHR2, AKR1C4, F9, APOC1, GLYAT, DCXR,
SPP2, HSD17B13, HRG, TTR, CPS1, HAO2, GLYATL1, CA5A, LINC01018, DDTL, MST1, RTP3, CYP4F3, LECT2, AZGP1P1, SLC17A9, GLTPD2, PGLYRP2, HSD17B6, IGFALS, SEPHS2, KMO, ABCC2, ASGR2, OTC,
NR1I2, SCP2, COLEC10, CYP27A1, ATF5, TIGD2, SERPINC1, OGFR-AS1, VTN, FAM99A, C8G, APOA1, C8A, TTC38, TTPA, TDO2, ACADSB, LINC00870, MASP2, PRAP1, LINC02027, AGMO, BHMT2, PLA2G12B, ZGPAT,
SLCO1B7, ITIH4, TMEM220-AS1, APOH, ACAA1, PLG, CFHR3, TMEM176A, DHTKD1, SARDH, LINC00939, TMEM220, TAT, ITIH2, MLXIPL, F2, IL27, PECR, SLC30A10, RBP4, USH2A, AMBP, SEC14L4, STEAP3, ASL,
C5, APCS, HABP2, AFP, LINC01780, LEAP2, BHMT, IGSF23, CPB2, SLC22A24, SHMT1, LPA, RIDA, G6PC1, HPN, HGD, PON3, LIME1, C8B, EVA1A, ADORA2A-AS1, DECR2, GCHFR, KHK, SLC25A13,
ZNF684, SAA4, CFHR4, HNF1A, LGSN, SERPINA6, SLCO1B1, MGMT, HSD11B1, LINC01767, SLC22A10, CYP1A2, ADRA1A, DEPDC7, SLC16A13, CFHR1, SLC26A1, GRHPR, NUGGC, UGT2B15, IDO2, PBLD, AMDHD1, MOGAT2, DNAJC25,
TMEM176B, PXMP2, ALB, RFPL4A, HULC, CES5A, ABCB4, DNAJC22, TM4SF4, ORM2, CHST13, SHFL, ABCC6P2, SLC17A2, LINC02037, NR0B2, DMRTA1, AFMID, HPX, SERPINA11, FYB2, GOLT1A, MTARC2, GLDC, SLC25A10,
FMO4, GRB14, LINC01554, LRCOL1, OAF, NADK2, OSGIN1, CPN2, KLHL6-AS1, LINC02453, PANK1, SLC13A5, APOF, FBP1, C4BPB, ACMSD, SPRYD4, PRODH2, CYP2C18, DNMT3L, MTHFS, CHRNA4, NR1H4, UGT2B4, LINC00574
